GO term: flap-structured DNA binding
Species: Candida dubliniensis CD36
Database: Gene Ontology annotations
Description: Binding to a flap structure in DNA. A DNA flap structure is one in which a single-stranded length of DNA or RNA protrudes from a double-stranded DNA molecule.
Identifier: GO:0070336
Parent terms: is a DNA binding
Aspect: molecular function
Evidence codes: IEA electronic annotation

Genes annotated directly (2):
- CD36_05790 (uncharacterized protein): enables, IEA
- PIF1 (DNA helicase): enables, IEA
